Organism: Canis lupus familiaris
Source: Gene Ontology annotations
Aspect: cellular component
Evidence codes: IBA biological aspect of ancestor; IEA electronic annotation

Genes annotated directly (3):
- GABBR1 (gamma-aminobutyric acid type B receptor subunit 1): part of, IEA
- GABBR2 (gamma-aminobutyric acid type B receptor subunit 2): part of, IEA
- GPR156: part of, IBA; IEA

GO term: G protein-coupled receptor heterodimeric complex
A protein complex that contains two G protein-coupled receptors (GPCRs) of different subtypes. Formation of a GPCR heterodimer may alter the functional property of the GPCR.
Identifier: GO:0038039
Synonyms: G-protein coupled receptor heterodimer; G-protein coupled receptor heterodimeric complex; GPCR heterodimer
Parent terms: is a G protein-coupled receptor dimeric complex
